Gene set: HS751T HAEMATOPOIETIC AND LYMPHOID TISSUE
Species: Homo sapiens
Database: Enrichr library Cancer Cell Line Encyclopedia
Set type: genes highly expressed in a cancer cell line relative to other lines
Resource: https://portals.broadinstitute.org/ccle/home

Genes (171):
ABI3BP ACAN ACP4 ACTG2 ADAM12 ADAMTS15 ADGRF5 ADGRL4 ADH1B AK5 APRG1 ARHGAP20 ART1 ASPN B3GAT1-DT C11orf87 C14orf180 C1QC C9orf50 CALHM5 CARMN CCDC190 CCDC81 CCER1 CCL27
CD248 CFAP46 CHCT1 CLEC3B CMKLR2 CNN1 COL15A1 COL5A3 COL6A6 CORIN COX7A1 CTRB2 CXCL12 CYLC1 DCN DOK5 DSPP EBF2 ECM2 EDNRA ELN ENPP7 EPHA5 FABP3 FAM162B
FBLN2 FGF1 FHIP2A FLJ40288 FOXS1 GARIN4 GDF5 GLP1R GOT1L1 GPR37L1 GREM1 H1-8 HHIP HSPB2 HSPB6 HSPB7 IGHV2-5 INKA2 IRAG1 ITGBL1 ITIH3 KCNE4 KCNK2 KCNMB1 KCNS2
KCTD16 KRT34 KRTAP1-5 KSR1 LACC1 LILRA4 LIMS2 LINC00466 LMOD1 LOC100130452 LOC100133461 LOC100505491 LOC100505659 LOC100506291 LOC100506414 LOC100506553 LOC100506769 LOC100506790 LOC100507146 LOC100507165 LOC100507632 LOC127841 LOC152742 LOC340094 LOC727944
LOC729420 LRRC2 LRRC32 LRTM2 LUZP2 MAGI1-IT1 MAP1A MBNL1-AS1 MEDAG MEOX2 MEX3B MGARP MRGPRF MYADML2 MYOCD MYORG NEFM NFATC2 NGF NOTCH3 OLFM2 OPCML OR4D1 OR52A1 OXTR
PATE1 PDCD1LG2 PDGFRB PDLIM3 PDX1 PEAK1 PEAR1 PGBD3 PLAC9 PLPPR4 PODN POSTN POU3F4 PPP1R14A PRB1 PROX2 PRRT1 RELN REXO6P RGS7BP RNF180 SBSPON SCN9A SCT SCUBE3
SEMA5B SGCA SLC16A8 SLC24A3 SNORD8 SOCS5 SPAG8 SYNPO2 TAC4 THBS2 THSD7B TNXB TRPC4 TRPC6 VGLL3 VRTN WDR38 WWTR1-AS1 XGY2 ZC3H13 ZNF469
